Organism: Homo sapiens
Source: miEAA, miRPathDB Reactome mature

microRNAs (13):
hsa-miR-145-5p, hsa-miR-3163, hsa-miR-4777-5p, hsa-miR-493-3p, hsa-miR-518d-5p, hsa-miR-518e-5p, hsa-miR-518f-5p, hsa-miR-519a-5p, hsa-miR-519b-5p, hsa-miR-519c-5p, hsa-miR-520c-5p, hsa-miR-522-5p, hsa-miR-523-5p

microRNA set: CLEC7A (Dectin-1) induces NFAT activation
